# Ureteral obstruction

Organism: Homo sapiens
Source: Enrichr library DisGeNET
Set type: genes associated with a disease
Resource: https://www.disgenet.org

Genes (137):
BECN1, AGTR2, COL3A1, NOS2, ATM, GABPA, TYROBP, NPPA, PIK3CG, IL4, VPS51, EGF, SMN2, NFKB1, NFE2L2, SIRT1, HSPB2, PRKAA2, LYZ, CCL2, CXCR3, AKT2, PGR-AS1, SCAI, KL,
REN, PAX2, SMN1, TICAM2, SERPINE1, MIR21, PDGFRB, RGCC, TP53, FN1, HIF1A, ANGPT2, HBEGF, ATP7A, RGS2, TGFB1, ATN1, VEGFC, ENG, CXCL11, SMAD2, CLU, GADD45G, TXNRD1, VEGFA,
TGFB2, SHROOM3, ADAMTS1, MEFV, SFRP1, DDIT3, MAPK3, MIR148B, NOS3, PTGS2, ID1, CCN3, NOTCH3, LRP2, UCP2, DDAH1, MT-CO2, PRSS55, CASP1, IGF1, THG1L, PIK3CB, CSF1, STX2, CBR1,
NLRP3, IFI27, IL13, HMOX1, HSD17B6, NPPC, SPZ1, KLK4, BMP2, CCL4, TMED7-TICAM2, MMP7, HMGB1, CCN2, MSI1, HSPB1, TREM1, SETD2, AGT, EDN1, ADM, FLNA, TGFBR1, IHG1, THBS1,
FERMT2, CCR1, IL18, PIK3CA, HSPB3, LCN2, NPPB, GRHPR, MSN, MUC20, PIK3CD, CLTRN, CRISP2, STC1, DCTN6, TMED7, MT-CO1, WNT11, PTGS1, JAG1, IFNG, SKP2, ALB, ISYNA1, ZNRD2,
TLR4, IL1B, SMAD3, BRD4, SYVN1, KDR, MAPK8, CCL5, FABP1, CNR1, PSMD9, FOXC1
